Disease: very long chain acyl-CoA dehydrogenase deficiency
Species: Rattus norvegicus
Database: Alliance of Genome Resources disease annotations
Description: A lipid metabolism disorder that is characterized by deficiency of the enzyme very long chain acyl-CoA dehydrogenase that results in the inability to convert very long chain fatty acids.
Identifier: DOID:0080155
Synonyms: ACADVL; ACADVLD; ACADVL-RELATED DISORDER; deficiency of very long-chain Acyl-CoA dehydrogenase; very long-chain Acyl Coenzyme A dehydrogenase deficiency; VLCAD-C
Parent terms: is a muscular disease; is a lipid metabolism disorder; is a mitochondrial metabolism disease
Evidence codes: IEA electronic annotation

Associated genes (2):
- Acadl (acyl-CoA dehydrogenase, long chain): implicated via orthology, IEA based on Acadl (Mmu)
- Acadvl (acyl-CoA dehydrogenase, very long chain): implicated via orthology, IEA based on ACADVL (Hsa), Acadvl (Mmu)
